Relations of Homo sapiens RARA in MSigDB transcription factor motif sets, through Pathway Commons

RARA has its expression controlled by CDC5L; ESR1; ESRRA; ETS2; FOXF2; FOXO4; HNF4A; KAT2B; LEF1; MAF; MAZ; MEF2A; MYOD1; MYOG; NF1; NFE2L1; NR1H3; NR3C1; REPIN1; RXRA; RXRB; SMAD1; SREBF1; STAT5A; STAT5B.
RARA has its expression controlled by TBP; TCF12; TFAP2A; TFAP4; TP53; ZEB1.